GO term: RNA polymerase II, holoenzyme
Species: Homo sapiens
Database: Gene Ontology annotations
Description: A nuclear DNA-directed RNA polymerase complex containing an RNA polymerase II core enzyme as well as additional proteins and transcription factor complexes, that are capable of promoter recognition and transcription initiation from an RNA polymerase II promoter in vivo. These additional components may include general transcription factor complexes TFIIA, TFIID, TFIIE, TFIIF, or TFIIH, as well as Mediator, SWI/SNF, GCN5, or SRBs and confer the ability to recognize promoters.
Identifier: GO:0016591
Synonyms: DNA-directed RNA polymerase II, holoenzyme
Parent terms: is a nuclear DNA-directed RNA polymerase complex
Child terms with annotated genes: RNA polymerase II, core complex (17); transcription factor TFIID complex (47); transcription factor TFIIA complex (5); transcription factor TFIIE complex (2); transcription factor TFIIF complex (2); transcription factor TFIIH holo complex (12); Cdc73/Paf1 complex (7); transcription factor TFTC complex (18)
Aspect: cellular component
Evidence codes: IEA electronic annotation

Genes annotated directly (1):
- GTF2F2 (general transcription factor IIF subunit 2): part of, IEA

Further genes annotated to more specific terms (87):
ATXN7 ATXN7L3 CCNH CDC73 CDK7 CTR9 ENY2 ERCC2 ERCC3 GTF2A1 GTF2A1L GTF2A2 GTF2B GTF2E1 GTF2E2 GTF2F1 GTF2H1 GTF2H2 GTF2H2C GTF2H3 GTF2H4 GTF2H5 KAT2A LEO1 LINC02218
MMS19 MNAT1 MYZAP PAF1 PEX2 POLR2A POLR2B POLR2C POLR2D POLR2E POLR2F POLR2G POLR2H POLR2I POLR2J POLR2J2 POLR2J3 POLR2K POLR2L POLR2M RTF1 SKIC8 SUPT3H TADA3 TAF1
TAF10 TAF11 TAF11L10 TAF11L11 TAF11L12 TAF11L13 TAF11L14 TAF11L2 TAF11L3 TAF11L4 TAF11L5 TAF11L6 TAF11L7 TAF11L8 TAF11L9 TAF12 TAF13 TAF1L TAF2 TAF3 TAF4 TAF4B TAF5 TAF5L TAF6
TAF6L TAF7 TAF7L TAF8 TAF9 TAF9B TBP TBPL1 TCEA1 TRRAP TUFT1 USP22
